rno-miR-291b
Rattus norvegicus, miRDB v6.0

Method: targets predicted by MirTarget, scored from 50 to 100; a score above 80 is most likely real

Predicted targets, score 80 to 90 (83):
Heca, Styx, Npas2, Sult1c3, Lurap1, Grb10, Limk1, Socs6, Jakmip1, Acer2, Blcap, Klhl20, Tp63, Klf11, Fbxo48, Hivep2, Wasf1, Usp32, Afg1l, Map1b, Pard6b, Fbxl5, Pex19, Btbd7, Pdgfra,
Cmpk1, Slc19a2, Lmx1a, Pdcd10, Stk17b, Map3k2, Pcsk5, Map3k12, Dennd10, Bmpr2, Ccdc8, Prkaa1, Myrf, Acsl4, Snrk, Ogt, Prrt2, Has2, Atp2c1, Crppa, Aak1, Hnrnpul1, Slc25a35, Ndel1, Gcc2,
Wdfy3, Ube3a, Nell2, Slc40a1, Elk4, Gon4l, Gpr158, Arhgap1, Tmem50b, Slc6a5, Tox3, Tsg101, Rnf216, Clcn4, Rtn1, Bag5, Kdm1b, Lzic, Rab5c, Tspyl2, Zfp367, Pxk, Rasl11b, Tesk2, Nhlh2,
Wee1, Zfhx4, Mageb16, Gabrr1, Hs3st5, Arhgap24, Cep97, Usp3

Predicted targets, score 90 to 100 (43):
Ago1 Ankib1 Arhgap12 Arid4b Atg16l1 Cdk2 Chd5 Cpeb1 Cul3 Dnajb9 Emx2 Epha5 Fcho2 Fibin Frmd6 Gpr137c Hbp1 Hey2 Kdm2a Laptm4a Miga2 Mtbp Mtmr4 Naa30 Neurog1
Nkiras1 Polq Psd R3hdm1 Rasd1 Rbsn Sall3 Sfmbt1 Slain1 Slc24a2 Snx5 Sos1 Stx6 Tlx1 Topors Vsig4 Wdr20 Zfyve9

Transcript models since retired from RefSeq, score 80 or more (1):
NM_001012149
